GO0045822 negative regulation of heart contraction
Rattus norvegicus, miEAA, miRWalk GO mature

microRNAs (3):
- rno-miR-150-5p
- rno-miR-290
- rno-miR-342-3p
